Transcription factor: SATB2 (SATB homeobox 2)
Species: Homo sapiens
Database: ChEA3, GTEx co-expression library
Content: the 300 genes whose expression follows the factor's most closely across GTEx samples

Co-expressed genes (300):
SATB2-AS1, NXPE4, CDX2, LGALS4, CDX1, CA7, LINC02441, GPA33, SLC26A2, NOX1, NXPE1, CDH17, PRR15, HOXB9, PPP1R14D, LRRC19, COXFA4L3, URAD, RXFP4, NXPE2, SLC26A3, BEST4, ZG16, CEACAM7, ISX,
GAL3ST2, B4GALNT2, UGT2B17, SELENBP1, PIGR, KRT20, TSPAN8, HHLA2, PHGR1, LINC02023, TSPAN1, MUC12, IHH, HEPACAM2, MTMR11, ETHE1, CDKN2B-AS1, EPCAM, FXYD3, CLDN3, MS4A12, OTOP2, ATOH1, PYY, FABP1,
PIGZ, ST6GALNAC1, HSD11B2, EPHB2, CES3, UGT1A10, CLRN3, SLC67A1-AS, NHERF4, TMEM54, FOXH1, AHCYL2, HTR3E, ANKRD40CL, GUCY2C, BEST2, ATP10B, PLS1, LRRC31, LINC01637, CAPN5, LEFTY1, MISP, SLC44A4, EPS8L3,
ENTPD8, DQX1, CEACAM5, MUC13, MIER3, CHST5, CLDN7, LINC02313, PEX26, LINC01843, TRABD2A, LINC01842, BCL2L15, PLA2G10, GCNT3, MARVELD3, CDC42EP5, TUBAL3, VIL1, TRPM4, CASP6, EPHA10, UGT2A3, CLCA1, SACK1E,
ADTRP, AOC1, KRT8, ATP8B1, SIAE, ANKS4B, USH1C, BAIAP2L2, LINC01687, FRYL, RETNLB, EFNA2, PAX4, ERN2, MUC2, SMIM31, ANKDD1B, AGR3, TRIM31, LRRC75A, SLC35A3, ENTPD5, ST14, CEACAM1, SLC9A2,
DSG2, TDP2, CA1, LINC01752, CALML4, PRELID2, TPSG1, TINAG, HOXB6, R3HDML, TRPM6, TJP3, LINC01559, LGALS3, HNF4A, NANS, PHLPP2, CASP7, SH2D7, MYO7B, MGAT4B, GPR35, MOGAT3, REP15, SEMA4G,
SULT1B1, OMP, TNFRSF11A, HOXB5, B3GALT5, HOXA-AS3, KLK15, B3GNT6, PRR5L, MUC4, CNNM4, SMIM22, GPR15LG, TMEM45B, TST, TMEM236, SLC51B, BTNL3, FZD5, SCNN1B, SRI, PRORY, TRIM15, LINC02000, ATP2C2,
MIR3131, STYK1, HMGCS2, AMN, SQOR, TMEM171, PRXL2B, CA2, CHP2, HEPH, GLOD5, BPNT1, GSKIP, MYB, CES2, UGDH, SLC35D1, RBMY2EP, SYTL2, PLEKHG6, GUCA2A, LINC02490, GPR39, ITM2C, GUCA2B,
LLGL2, MACIR, PTPRH, ACSL5, VDR, CANT1, PDE9A, ZDHHC23, TMIGD1, HOXB7, CDHR5, CGN, MYO1A, SH2D6, FAM3D, ABO, PPP1R26-AS1, F2RL1, HOXA6, LINC00114, SLC44A3, TBX10, DGKQ, SLC39A4, FUCA1,
VILL, LRATD1, PAQR5, GNE, TRIM31-AS1, SIRT6, CLDN4, GOLM1, ADH1C, ABHD3, TSPAN3, B3GNT7, NEO1, CLCA4, SLC35G1, PLEKHJ1, SLC9A3, ABHD17C, ABR, KRT12, TMEM238L, RAB6D, LINC00543, NR3C2, TMEM253,
STX19, MVP, HSD17B2, SGK2, TOX3, SLC67A1, GALNT12, FOXD2, LETM1, MTM1, LINC00974, ABCC3, LINC01224, SUCLG2, SAMD13, GNA11, B3GNT3, MOGAT2, ARHGEF16, GDA, ENPP3, DOLPP1, TRPM5, SPIRE2, ABHD11,
AKR1C3, WNK4, TMC4, HECTD3, JCHAIN, LINC02057, DCTPP1, PRR15L, CLDN23, SOWAHB, MYO1D, BRPF3, KLC4, NAT1, C1orf115, SLC17A4, SERINC2, SLC37A1, ALDH18A1, NAPEPLD, GSS, SLC26A6, NAAA, SLC44A3-AS1, CMAS
